Organism: Mus musculus
Source: MSigDB 2026.2.Mm, GO biological process

Members (178):
Rigi, Cd28, Klrb1c, Ifng, Il12b, Il23a, P2rx7, Foxp3, Fcer1a, Pomc, H2-T3, Bid, Il18, Tgfb1, Sectm1a, Slamf6, Lamp1, Raet1e, Tnf, Stx7, Slc22a13, Paxip1, Ap1g1, H2-M10.1, Hpx,
B2m, Crtam, H2-K1, H2-Q6, Stx4a, Il21, Ticam1, Nod2, Tnfsf4, Il2, Ywhag, Klhl22, Mad2l2, Fcer2a, Itgb2, Il1b, Tyrobp, Ighg2b, Sectm1b, Zbtb1, Shld3, Slamf1, Stat6, Cd226, H2-D1,
Lypd10, Clnk, Plcg2, Pik3c3, Dpp4, Klri2, Mavs, Il12a, Gm42742, Pvr, Rsad2, Ighg3, Gimap3, Fadd, Fcgr1, Cyrib, Klrd1, Trp53bp1, Cd40, Ddx1, H2-T24, Dennd1b, Nmu, Trem2, Il4,
Sh2d1a, Hmces, H2-M9, Traf2, Nsd2, Azgp1, Sash3, Pnp, Fcgr3, H60c, Msh2, Prkaa1, Mlh1, Fbxo38, Cd1d1, Cd7, H2-M3, Hspd1, Cd160, Cd81, Mr1, Il18rap, Kmt5b, Pms2, Ccl2,
Ulbp1, Clcf1, Ighe, Il18r1, Tap2, Kmt5c, Shld1, Raet1d, Ighg2c, Dhx36, H60b, Traf6, Gimap5, Klrk1, Rasgrp1, Kit, Il1r1, Ptafr, Tbx21, Map3k7, Itgb2l, Ufl1, Malt1, Exosc3, Cd177,
Rasgrp4, H2-Q10, Stap1, Lag3, Cd24a, Gata3, Stat5a, Lypd11, H2-T23, H2-M1, Tfrc, Prkcz, Shld2, Arg1, Klri1, H2-Q7, Clec7a, Cadm1, Nlrp3, Nectin2, Btk, Cd55b, Rif1, C3, Fcer1g,
Il6, Stat5b, H2-M11, H2-M2, Sh2d1b1, Ighg1, Klre1, Xcl1, Tnfsf13, 6030468B19Rik, Scimp, Itgam, Sh2d1b2, Spi1, Sell, Lta, Nmur1, F2rl1, Zp3, Vav1, Ddx21, Cd55, Hspa8, Ptprc, Arid5a,
Exosc6, Atad5, Fzd5

Gene list: GOBP_POSITIVE_REGULATION_OF_LEUKOCYTE_MEDIATED_IMMUNITY
positive regulation of leukocyte mediated immunity
Exact source: GO:0002705
